Pathway: Extracellular spatzle activating pathway core components (TL-SPZC)
Species: Drosophila melanogaster
Database: FlyBase signaling pathways
Identifier: FBgg0001056
Parent terms: subgroup of Toll signaling pathway (TL-CAN)

Members (23):
- CtsK1 (Cathepsin K1)
- ea (easter)
- gd (gastrulation-defective)
- GNBP-like3 (GNBP-like 3)
- GNBP1 (Gram-negative bacteria binding protein 1)
- GNBP3 (Gram-negative bacteria binding protein 3)
- grass (Gram-positive Specific Serine protease)
- Hayan (hayan)
- modSP (modular serine protease)
- MP1 (Melanization Protease 1)
- ndl (nudel)
- PGRP-SA (Peptidoglycan recognition protein SA)
- PGRP-SC1a (Peptidoglycan recognition protein SC1a)
- PGRP-SC1b (Peptidoglycan recognition protein SC1b)
- PGRP-SC2 (Peptidoglycan recognition protein SC2)
- pip (pipe)
- psh (persephone)
- snk (snake)
- SPE (Spatzle-Processing Enzyme)
- sphe (spheroide)
- sphinx1 (sphinx1)
- sphinx2 (sphinx2)
- spirit (Serine Protease Immune Response Integrator)
